Organism: Homo sapiens
Source: Probes & Drugs

Targets (6):
- PTGS2 (prostaglandin-endoperoxide synthase 2): biochemical pActivity 5.92
- RPSD: inhibitor
- AR (androgen receptor): biochemical pActivity 4.81
- NR1I2 (nuclear receptor subfamily 1 group I member 2): biochemical pActivity 5.41
- ESR1 (estrogen receptor 1): biochemical pActivity 4.64
- PTGS1 (prostaglandin-endoperoxide synthase 1): biochemical pActivity 6.55

Compound: Lymecycline
